Organism: Homo sapiens
Source: miEAA, GO Annotations indirect mature

microRNAs (12):
- hsa-miR-1179
- hsa-miR-1252-3p
- hsa-miR-129-5p
- hsa-miR-3121-5p
- hsa-miR-3144-3p
- hsa-miR-3646
- hsa-miR-4266
- hsa-miR-4495
- hsa-miR-505-3p
- hsa-miR-6888-5p
- hsa-miR-875-5p
- hsa-miR-93-5p

microRNA set: tRNAPhe (7-(3-amino-3-carboxypropyl)wyosine37-C2)-hydroxylase activity (GO:0102524)
